# lower segment of Malpighian tubule

Organism: Drosophila melanogaster
Source: Alliance of Genome Resources curated wild-type expression

Segment of the Malpighian tubule between the main segment and the ureter. It lacks Malpighian tubule type II cells (Sozen et al., 1997) and plays a role in reabsorption (Denholm, 2013).

Genes expressed here (1):
- Alp4 (Alkaline phosphatase 4): (adult stage, in situ reporter) PMID:10628988; (adult stage, in situ reporter) PMID:9144216

Identifier: FBbt:00047098
Synonyms: lower tubule
Parent terms: is a Malpighian tubule segment
Child terms with annotated genes: adult lower segment of Malpighian tubule (1)
